Organism: Mus musculus (genes given as human orthologs)
Source: Harmonizome dataset Allen Brain Atlas Adult Mouse Brain Tissue Gene Expression Profiles
Set type: tissue
Association: gene-tissue associations by differential expression of gene across tissues
Measurement: gene expression by in situ hybridization

High expression (1304):
CCER1, KMT2E, ANKRD39, SCAMP5, OTOS, NR1H4, ZNF502, NIPSNAP1, PGLYRP3, EBPL, MYO3A, SH3GLB2, KNL1, IGBP1, CYP2C9, CDC14B, SLC38A5, CCNYL1, SLC3A2, DYNLL1, GALNT7, FXR2, TRMT44, MAMSTR, AFAP1L1,
ELF3, ELP4, ZNF444, GPR141, TRMT1L, FER1L5, RAC3, GABPA, RAB8B, XPO6, KIF21B, RIPK2, COPZ1, TAS2R13, ASTL, ALDOB, AHDC1, POLR2F, COG3, AFG1L, LTBP1, SLC25A38, KCNK4, KIF24, ITGAD,
ZNF778, CEACAM20, NHP2, AP1M2, IQCF1, PNPLA5, TECRL, FHOD3, SLC12A1, TPO, MEMO1, WNT5A, SLC44A5, MED28, BPIFA2, AGMO, PLCH1, MTMR6, ROGDI, DDIT3, SCN3A, ASPM, KCNJ3, ATP6V0E2, NEUROG2,
NEIL2, PLPP5, PM20D2, VPS26B, PRDM1, ART3, NUDT15, TBC1D12, ADCK5, ARHGEF28, PSMB4, UGT2A1, GK2, CRKL, BACH2, LTK, ZC4H2, TDRD6, CHD9, PPP1R35, MRNIP, SMC4, CNGA1, CFAP299, NIM1K,
GEMIN6, HDGFL3, UFL1, PLA2G6, LDLRAD4, ERICH3, RAD23B, CR2, FBXO47, CHMP6, SLC36A4, SLC9B1, PEX12, COL4A5, OR52L1, SRCAP, RAB6B, CREBBP, RIPOR3, CST6, CSNK2A2, GFRA2, AMBP, RALGAPB, TNMD,
OCEL1, SHC4, TPD52, SMCO2, SPOCK1, SQLE, RIC8A, SLC37A4, TBX22, ZNF365, SUN3, R3HDML, AKAP3, NSUN3, PTPRK, NLGN1, POLR1D, VPS36, PCDHA2, DDX50, OR4K5, S100A8, TRIM10, ADCK1, SELPLG,
SF3B2, ST3GAL5, CD109, CLIC3, WIPF2, HIVEP2, HSPBP1, KRT17, KIAA0825, TRIM27, LRRC8B, NOTO, UBR3, LSM12, EPCAM, MYH10, SKP2, ZSCAN21, GABRR1, L3HYPDH, CLEC1B, ADAD2, TRAPPC3L, NUP210L, LRP4,
C18ORF21, CRELD1, USP37, MCTP1, SLC11A1, PCDHA1, KCNH7, MTM1, HS1BP3, GSX2, DUT, EFNA4, PCDHGB1, HTR5A, PIERCE1, TESPA1, ZBTB34, UBE2D3, KCNG3, MPC2, USP43, FGF21, MRPL50, DHRS4, TGDS,
LDB1, RPL15, ZBTB1, ZDHHC11, PJVK, PRKX, DDX42, LY9, SMPX, GHRL, CLCN2, ACAD10, B4GALT2, TBC1D21, WNT10B, OR10C1, SLC66A1, LRRC30, MORN5, OR56A4, TDRD7, RAB3A, MAP4K1, ALPK3, CFAP20DC,
BTG2, SCOC, MCL1, SLC39A2, RAPGEF5, SIX6, P3H2, PIGG, EXOC3L4, C1orf52, SHLD1, RHOH, CDIPT, SLC22A6, DEDD, ANKRA2, SCRN3, H4C16, EGFL6, OR1L6, FXYD4, LMX1B, DENND1A, SLC25A29, ACO1,
PTPMT1, IL1A, IL36A, OTC, DECR2, MAF1, PTP4A1, OR7C2, SLC6A14, MTMR12, TRIM31, SIRT7, TFEB, TOM1L1, BBX, MUSTN1, PI4K2B, NUDT3, OR7C1, STX7, TIMM13, SH2D7, B3GNT8, RIMBP2, CUZD1,
TICAM1, SPATA25, PMPCA, PPP1R11, ASB7, PCDHA13, PILRA, ARL14, DCST1, NTN4, PSMD11, NLGN3, C7, TRIO, HMGN1, CCL5, MCOLN1, C11orf91, TP53, DNAJC19, LDHC, GPBP1, ADAMTS13, CENPO, GTPBP4,
SLC19A3, SH2D6, DHX36, TMEM68, ZBTB33, DMGDH, FAT4, TRUB2, DESI2, ZBED5, KCNJ11, CHN1, GPAT4, DDR2, TMEM52B, SPATA46, CDK10, SPEF2, CHRNE, PPWD1, FEZ1, ASIC3, SEC61B, HSPG2, UBE2U,
LYZL4, KLHL22, RBM45, ZFP2, THNSL1, URM1, TLK1, ARHGAP42, LINS1, C9orf152, S100A4, GUCY2D, UMPS, CD84, CD274, ZMYM2, SULF2, ADAM15, IYD, WDR83, UMODL1, RTN4IP1, TCEANC, GPATCH2L, ANKRD1,
JAK2, ANGPTL3, NFAT5, INHA, TMOD1, RASL12, IQCE, ZC3H11A, LACTB2, FBXL3, KCNH6, FGF4, TES, FSHR, C5AR2, LMNB1, DCSTAMP, NAA15, CPED1, UXT, SRD5A2, PPP1R12A, MSL3, NHLH1, KIAA0040,
MAPK8IP3, ISLR2, SUPT6H, NMNAT2, AGL, WDR25, CDK2AP2, SLC35A5, OMP, PSMB6, COLEC10, PIP5K1A, WDR27, COX7A1, FRMPD4, CNIH2, P2RX1, SMAD2, SLC1A7, DUSP7, KIAA0753, CEP170, HIP1R, CLEC1A, DOCK8,
FBXW7, GLT8D2, BARD1, DNAI2, BDP1, TENT5D, IL36B, KLHL34, IL36R, UBE2E3, DNM1, GPR179, GSDMA, GATA5, CRYBB3, ALPK1, OR8H1, WDR45, FMO2, SSPN, UVSSA, UNC45B, NXPH2, CCDC60, CACNA2D4,
NMRK2, GCAT, FAR1, ADCY2, RAB33A, HOXA6, MTMR4, DDX18, ENPP4, AMTN, CACNA1S, DSG1, OR4K2, GLMN, GADD45G, KCNK9, CALHM5, CD2, DNAL1, MAPRE3, RNASE1, DTL, LIPF, TNFAIP2, TRANK1,
FABP6, SLC25A14, MPHOSPH8, NASP, GUF1, ZFYVE26, PITPNM2, H3C15, C1D, FCN1, MBIP, PSME4, TBC1D24, LIPM, PRDM15, ERI1, CYSLTR2, AKAP14, TYW5, NOL4, PLXNA2, ABHD5, TRIM32, TREML2, STRA13,
HADH, SCTR, HEBP2, FCHO1, RORC, MARK3, TUBD1, TSHR, TMEM232, PLA2G1B, C2orf76, TUBAL3, GRAMD2A, NUBPL, MAPK8, CRIP1, MLANA, EEF1D, PGAP1, P2RX2, GDPD4, ARMC8, CHP2, DUSP2, NUP188,
DDX3Y, FAM90A1, CRISPLD2, MICAL2, CARF, IL5RA, FLJ22184, BLOC1S3, RAD18, MMP17, EDNRA, ARL14EP, TMEM64, MRPL38, KRT71, SLX9, CHAC1, LY6D, C1QA, MIPOL1, FIGLA, TRMT13, LOC102723899, FCAMR, MLF2,
EVA1C, EBF2, HLA-A, IDO2, HOXB4, NECTIN3, SPOUT1, ZNF394, ARID5A, GUCY1B1, ST13, WIF1, KCNG2, CLCN1, TLR7, PPT1, CDH13, TFAP2E, CYP2C18, HACE1, C19orf67, BATF, FAM234B, RTF1, PABPC4,
SAFB2, E4F1, GNL1, FHIT, SLC24A4, CNTNAP4, TAAR6, EPHX4, PPP1R3B, MRGPRD, NOXRED1, A3GALT2, TMEM114, ODAD2, HELT, MAN1A1, PFKFB1, GSK3B, SLC25A34, ANKRD17, TBK1, AQP3, LGALS3, MEGF9, KPNB1,
WBP11, FAM180A, IL10, UPF3A, HNRNPAB, B3GALT1, PRSS45P, C11orf58, SLC49A4, PLEKHH2, VPS4B, SLC38A9, NFIB, ARHGAP1, TRIB1, EP300, GRK5, USP28, TRAPPC12, CDK5RAP2, FBXO4, FRZB, OAZ1, MKRN2OS, KLHL6,
FOXK1, RAB11FIP3, TTC28, SNW1, NDUFAF8, GNPTAB, SMIM7, DNA2, GABBR1, MATN2, PSMA8, MBD4, SFT2D1, IL5, CDKN2A, CHSY3, ASF1B, NCOA5, CAPG, C9orf43, TMEM63C, PLB1, HLTF, GPR19, NAA25,
UBE2O, ELOVL7, ORMDL2, TBCE, CATSPERD, INTS12, VCL, NLRP12, LIN37, UBE4A, PSTPIP2, SMARCAD1, FBXO25, ITPA, TAS2R10, ATL1, CCL13, MIXL1, ZPBP, PLA2G4E, USP15, PRNP, TENT4B, ZNF639, BCL11A,
L3MBTL4, TRMT1, HIVEP3, DXO, CLEC12A, NLN, AICDA, STXBP2, IFI16, PRP4K, KLHL42, CNTN3, ITGB3BP, OR6S1, HAT1, ZNF786, CLCA4, E2F5, COL23A1, AGPAT2, RABGAP1L, DENND1C, OLFM1, RUFY2, MRPS34,
VAMP5, NPLOC4, CUEDC1, TPST1, NR0B2, INSC, PRC1, ABCG2, COL7A1, RAB3GAP1, JADE2, SLC4A7, DCAF13, RXFP1, ZFAND3, SPPL3, OR4K1, OTUB2, DUSP6, PRF1, MUC13, SYNE4, ADAM10, VWA5A, SLC35A3,
PPP3R1, TSNAX, MBD5, SLC23A3, TMED9, CYRIB, PTP4A3, LHFPL4, THRA, CNTROB, IL6, RSPO1, MARCHF1, SKIC8, SNORC, GPR26, GPAT2, SMYD3, TFF3, SLX4IP, GDPGP1, NEIL1, ABHD8, ZIC3, USP42,
NEK7, MEIOC, OSBP, NRROS, SHMT2, CCDC175, ATP6V1C1, C5orf46, PJA1, LANCL2, DLC1, PRKRIP1, ZNF436, BRD10, SLC26A6, RAB11FIP4, NXPE4, ST6GAL2, CLIC1, IL4I1, MYL9, DCTN2, NIN, FAIM, FSCN2,
RAB2B, KIF4A, PTER, SCP2D1, NFKB2, LAMP2, VAC14, PPP1R3D, TFCP2L1, ZNF595, UGGT2, NMNAT1, SASH1, TMEM95, HYAL4, ABCC8, DMTN, FITM1, SERPINE1, CLK4, GCFC2, NR2C2, KLHL10, LRMDA, FMN1,
CDT1, PPP6C, SLC35F5, RGS14, FBXO48, RPAIN, NIPAL3, GLP1R, ANKRD33B, CXXC1, ZNF266, FCHSD2, SIGLECL1, FABP3, LEO1, CSPP1, CSPG5, PRADC1, LTBP4, MFGE8, DEPDC1, RBM19, IVNS1ABP, AFDN, KCTD20,
PRKACB, DERL2, SPRED1, SULT2B1, SMIM24, ERCC8, KRT82, PTX3, PCDHGA10, LRCH4, DIP2A, LMLN, DMAC1, SERPINB13, CDK5R1, MMP21, RPTN, SLCO1A2, ZNF664, FANCD2, TNIK, INHBC, PHKA2, WDR47, MIA,
HTR2B, EXOC5, WNT5B, ING2, HEY1, CSRP2, TNS4, UTP4, IPO5, PIM3, ZNF22, C19orf18, SIM1, PLIN3, KANK3, EIF4B, MPST, SSU72, SEZ6L, NDUFB9, GRM2, ATG9B, LYZL1, SP6, IRAK1BP1,
SHC2, SRL, PGAM1, FRAT1, PSD3, TNKS2, DPP8, PDCD6, SAR1A, BTAF1, SLC9A3, RPL35, GIMAP6, ARPC5, STXBP5L, SEC61G, HIVEP1, AK5, LOC100505767, MATN3, RINT1, ZNF341, SLC35E4, PDS5A, IL17RE,
GIMAP8, TM4SF5, PTX4, CHST14, SYCP3, ENOPH1, CNGB3, PRPSAP1, HSD17B14, YIPF1, PPIL6, SERAC1, GABRR2, ZNF865, TMEM181, ENDOG, ETNK1, KLF15, HCFC2, BCORL1, SFRP4, SYDE2, SMIM3, FAM220A, KRT36,
FEM1B, TLX2, YY1, NOP58, NFXL1, CES5A, PLOD2, MIER1, TRAK2, CDH11, RLN1, MTAP, GABRA2, SEMA4D, UNC45A, KIAA0232, KIF17, CTSS, CCDC159, DCAF7, CYB5R2, PDE8A, DYDC2, ZNF652, DNAJC14,
ZFP62, C4orf36, FAM185A, STK33, FAM174C, PHYH, GRIP1, ETS2, ARNT, SERTAD2, KMT5B, EGR1, COL5A1, ICA1L, LRP12, CHRM1, RANBP17, DHFR, PTCHD1, SERPINF2, RLBP1, PIN1, CHCHD3, TAFA4, NIPA2,
ELFN2, SLC67A2, UQCR11, ADCY1, PUM1, ST8SIA3, CD72, RBBP6, SEPHS1, METTL1, ZNF628, LRRC20, MORN1, PCDHA11, BST1, PDAP1, GANAB, DZIP1L, DYNLT2B, HSP90AB1, PNP, STRN3, NUDT19, PPFIA3, HOXB2,
CAPSL, SP8, MAP3K14, RABIF, TMEM196, GNA14, LRRC73, QSOX2, RNF7, HOMER2, SLC26A9, DHX16, TOX, MPI, MOV10L1, TYK2, TICAM2, EHMT2, RASL11B, DAXX, PSRC1, RNASE9, YBEY, VPS26A, AGPAT4,
MTARC2, METTL5, NAPEPLD, GEN1, RPL3L, FAM219B, RPAP3, EFTUD2, DHX40, STXBP5, RUFY1, STOM, NOL11, AVL9, LRIT1, TSPAN14, FOXA3, PPEF2, C12orf60, DYNC1LI2, SMYD1, SH2B2, CPSF4L, MACO1, GTPBP2,
ZNF366, MAP2K4, UTP15, SMNDC1, HPSE2, POLR2D, NME2, ACP1, CIMIP5, MAN2C1, CNOT6, ZPLD1, ANTXRL, USP14, DYNLT5, DCX, PLCB1, ZSWIM8, AK2, EMP1, EMC2, HUNK, SLC7A7, COA8, EPPIN,
NXT1, FLAD1, AXIN2, SPIRE1, WEE1, DYRK2, TOMM40, ASB11, ATP6AP1, INTS8, ANGPTL4, DCP1B, ABCB11, ANO2, EMSY, PISD, RBFOX2, ABHD13, RASAL1, WHR1, TFPI2, ZBTB10, KANK1, GALNT6, GJB4,
OSR2, TRUB1, POLR2C, PARPBP, GPRC5A, GSTM1, STRN, PDLIM7, FPR2, ALKBH1, BRD7, SARS2, CFDP1, ARL1, MAPK12, GPRC6A, SEMA3A, NDST3, PGPEP1, VPS54, RPH3AL, ARMC10, MCFD2, LRCOL1, RAB26,
CACNB3, DHDH, CACNG8, TCEAL6, LOC646862, ERH, SNTA1, DIS3L2, GON4L, MAP3K5, BIN3, MXD3, INTS10, SPAG5, XBP1, LZTR1, NAT8B, EYA1, JAM3, PPP3R2, SIRPB1, SS18, E2F4, ACTR1B, ANXA11,
YPEL4, BPIFA3, NAPA, KCND3, TFR2, FTO, CEP89, KNTC1, ATG4A, P2RY14, PCBD1, UBALD2, IFT54, SLC22A1, PRR14, PARP6, SNCA, NUP205, RAPGEFL1, ZIC5, PTPRH, GKN1, DCTN6, HMMR, STOX2,
SCARF2, NME6, LSP1, ALX3, TCTN2, APOF, SBF1, DLL1, PLCG1, CDC50A, NOS2, ARAP2, GRP, PCDH18, SHCBP1, ELL2, SSC4D, FAM161A, LNX2, MYO5B, RB1CC1, HAPSTR1, OR4E2, STPG4, SYT17,
CLTRN, KCTD4, FMN2, CDC37, TFEC, PRKCA, LTC4S, BORCS5, ZIC2, ITGAM, SLC35D2, GPR20, ASB1, PRDM6, CYB5A, POLR1B, HNRNPC, CHID1, ARHGAP4, PIF1, CEP112, FTCD, CXCR5, CDH17, POLG,
HEG1, PRSS21, ZNF800, CNOT8, ADAM29, ANKRD53, KRT5, ZRANB1, NSG2, GIT1, TJP2, NMT2, IRS2, C3AR1, PDE5A, GBX1, ELP3, SAMD12, DSCAML1, USP22, CACNA1E, CXADR, IL15RA, OR51D1, IL33R,
B3GNT3, FGF5, CKAP2L, F2RL3, GPAT3, POF1B, PCSK5, DIAPH3, STK32C, SMPD3, EPOP, MYOM3, EPHB6, TERF1, CCN1, DOCK3, TINAGL1, RNF144A, KDM8, ZNF354B, PRSS57, JMJD1C, LEP, GOLM2, C19orf53,
ST3GAL1, NUP153, MEN1, LRCH1, VAPA, SHC1, ARPC5L, RPL7L1, IPO7, RAB27B, BAK1, NCAN, CHCHD2, RIC1, PCGF6, CFAP58, KALRN, UNC13A, TTYH1, PLA2G3, CTSA, TP53I13, DNAJC25, RAP2B, TBC1D14,
MRAS, COX15, XIRP1, TEDDM1, SEPTIN9, TBX4, RABGAP1, KCNT2, CXXC4, APLP1, TIMMDC1, ZNF280C, DOK7, SLC35E2B, TDRD5, TEX26, DDX19B, RER1, MMRN1, WDR36, EFHC2, SECISBP2L, MFSD1, RFX1, OR1B1,
DGKD, SUGP2, BHLHE23, GARS1

Low expression (312):
ZFP91, PNPLA3, DCN, MYBPH, ITIH2, TMC3, ROMO1, GPX1, KLB, PRODH2, JADE1, VSX1, CCPG1, KLRG2, NPHS1, KLRG1, SERPINA9, HYAL2, ZNF764, UBE2R2, PAPPA, NKPD1, HIPK4, TOPBP1, LAX1,
KCNA7, DSE, IKBKB, TNNT3, GREB1, LPXN, LIPK, IGF2BP3, TRIM26, DSP, GGH, CLN6, RFX6, SASH3, CD70, SHKBP1, C1orf198, CACHD1, POU4F1, CAD, POLE2, CPB1, OR51T1, FOXD2, ADAMTSL4,
H1-2, TLL1, KRT27, PTAFR, RXRB, GFI1, HECA, CLTB, TEX2, USH1C, NDST4, TRIM55, C8orf82, RIT1, GCM1, PTS, PSEN2, ERCC6L2, LAMA1, IGF2BP2, CLMB, EAF1, CHRM2, MYBL2, PPCS,
MARCHF2, EFR3B, DELE1, NAGA, CD8B, GPLD1, PLA2G5, DGLUCY, ATP2A3, UBE2W, FZD9, FETUB, MALSU1, HMG20B, TBC1D31, ECM1, SLC39A8, LSM14B, CRISP2, UBE2D2, ECE1, CDH22, SFTPD, GDI2, FBXL8,
MEAF6, AP4B1, CDV3, KCTD18, FAT1, FAAP20, HIBCH, H2BC7, SEPTIN6, SLC5A6, ZNF777, SSBP1, TNKS, TASL, MRGPRF, JHY, CARD9, P2RY2, STUB1, SNCG, KERA, SOX21, DNAJC12, SLC25A20, PLK1,
KREMEN2, BPHL, SLC30A8, AFG3L2, AP1M1, MS4A5, STAT5B, LCP1, NMUR1, DNM3, GGNBP2, OSMR, TAC1, FAM151B, KRT28, TRDMT1, FOXI2, ATP6V1G3, NKAPL, SIAH3, SARS1, PSMB7, TAS2R39, DBH, ABHD3,
PTGR1, CDHR1, PHF10, PTTG1, BOLA3, PCTP, ACSM3, RAD9B, CYP4F12, MASTL, MARCHF10, CHDH, FBXO44, TBC1D16, GANC, TXNL4A, MAD2L1, CAND2, IMPG1, CATSPER2, RNASE6, CCDC22, PUS10, CA5B, PTPN22,
MRPL39, KRT23, CFAP126, EIF3A, PKP1, FASTKD5, SPIRE2, ALKBH5, B3GNT5, SPP1, CCDC198, SLC27A3, TFB1M, SNED1, PXN, UTS2R, SLC7A6, UTP11, IQUB, SNX31, PAQR4, ZNF112, POC5, TAOK3, HOATZ,
TMIE, NSUN7, PHKG2, CRTAP, PRXL2A, NKAIN1, ANKMY1, MTUS1, RERE, SNX7, POU2AF2, RTP1, AHNAK2, ITGA6, SLC25A30, RBM47, HDHD2, NELFB, ECM2, COX11, RPS13, PDCD11, VPS37B, OGDH, MACROD1,
ADGRG2, LIG1, REEP6, ISL2, RANBP10, VPS26C, G6PC2, TK1, DNAJC15, ATP5PO, HAS3, TMCO5A, TFAP2B, ADRB2, ADSS1, HES7, ETFRF1, PDE6B, RNF14, WASHC4, BEND7, SLC25A12, CDCP1, RIMKLA, TSFM,
CFAP119, PHF1, TMEM59L, ACSS3, MAP2, C11orf65, ACSL6, MBNL3, GALK1, CLDN18, RSRC1, HMBOX1, BRS3, NMRK1, MRPS35, SLC66A2, CABP4, ZNF322, MS4A1, P2RX7, RALY, RAB30, WDR86, KDM5D, SALL1,
CCR7, TLN2, CPLANE1, GFRA4, EPN3, SIGMAR1, BBS10, OR4C3, CAPN15, HS6ST1, DHCR7, LONP1, U2SURP, DDI2, NLRX1, ARSK, CYP1B1, CCDC54, TTC34, NDUFA5, ARL6IP6, POLR3B, MRPL51, ACADS, TCF23,
CA7, POMC, TMEM139, SLC35G2, OR51E1, SPSB2, RAPGEF3, PLEKHG4, AMMECR1L, ACTRT3, HSPA12B, FOXP

Set: pyramidal layer of IG
